# LCOR (ligand dependent nuclear receptor corepressor)

Organism: Homo sapiens
Source: ChEA3 tissue library, hematopoietic
Content: genes co-expressed with the factor in samples of this tissue

Co-expressed genes (300):
RP11-843B15.3, CARS1, SLC25A19, CCDC184, RAB9B, OR13D1, PPP1CB, CHD9, TSEN2P1, CHCHD4P5, BTNL2, SLC7A14, NUDT3, RPS12P20, CCDC144A, FBXL2, RP11-802O23.4, HSPD1, NFIB, TAS2R4, PTBP2, RP11-182I10.1, ZNF180, RAP2B, ANKRD28,
CH17-53B9.2, DNAJC10, FBXL20, IAH1, LETM2, ATP13A3, CDON, DNAL1, TTC4, SRSF6, ZBTB8A, RGPD5, DNAJC28, CCDC38, RP11-15G8.1, PIGR, DOCK5, COX6CP16, RP11-16E23.4, EEF1A1P25, METTL22, PAEP, ITPR1, ALDH9A1, RICTOR,
RP11-617J18.1, EIF2S3, AC109815.2, TOR1AIP2, RP11-209M4.1, DCUN1D1, C1orf56, KCTD19, ZNF843, FABP5P11, YWHAQP5, ANKDD1A, RP3-437C15.1, FNIP1, CLLU1, PER2, SLC30A2, ELMOD1, NCOR1, THAP6, SLC28A2, LDHAL6CP, PRELP, ARL17B, RAP2C,
DMC1, RERG, PAFAH1B2, TNNT2, STYK1, RP11-382D8.5, RO60, GSG1, SCN1A, NPFFR1, NDE1P2, PRXL2C, GLRX3P2, C2CD4A, CSNK1A1, KIRREL3, PEG3, ZNF544, EYA3, TSC22D2, LZTS1, CTC-543D15.1, TRMT10B, AC123900.2, ZNF638,
CD109, IGSF1, MIER1, RPS3AP47, PRR11, ACTR3C, TMEM33, LSM12, POPDC1, PNPLA1, ZNF583, PSMB4, MACROD2, GPLD1, ZFP42, SLC35F5, STMND1, NOTO, GLB1L3, TMEM191C, MMS22L, ANKRD36, STRN3, SULT2A1, PIP4K2A,
ASB14, CAPZA1, FAM13A, PLA2G4C, DNTTIP2, RGS22, RP11-467H10.1, MKRN9P, RP11-214N15.5, ARHGAP8, LLPH, WHAMM, CFTR, DNAJB14, PTK6, KCNK3, RAB3IP, PTENP1, FER1L4, AL365202.1, RAX2, FBXO40, C2orf92, LRRC75A, TCF23,
RIMS2, EEF1B2P3, MOGAT3, HAP1, GLYATL1P4, NPM1P39, MCTP1, RP13-198D9.4, TMEM130, SCIN, LA16C-431H6.6, C3orf70, DNAJC22, LMCD1, ZNF708, Z97634.3, GPR155, WDR93, NIM1K, RP11-169L17.3, RP11-532F6.2, BSND, ACER1, ZNF221, PRR27,
C16orf89, TGFBRAP1, RP4-612C19.1, CELA2A, HSP90AB3P, CLDN4, PGBD5, SH2D3A, RBM39, PTGR2, APOC1P1, RBM22P4, XKR4, DELEC1, SAA2, RP11-16F15.2, WDR17, CCDC148, AASS, WNT2B, AC073065.3, CHST6, ATG10, MAPK1IP1L, RP11-193H5.2,
UBA6, CCDC40, TFAP4, RPL21P119, AFG2A, EHBP1, HERC2P5, SEC22B, MTFMT, ACOXL, ONECUT3, MYH7B, CDKAL1, DTNA, AC016712.1, FBXO16, SLC6A4, CYP2B7P, LRRN4CL, PPP3CA, RHBDF2, VSTM4, HERC2P8, ACBD7, PCCA,
UGT8, FRG1BP, CCDC27, CEP76, RAB39A, SLC9B1, IL17RD, RB1CC1, MAS1, OTUD6A, GSTCD, LDLRAD1, RP11-231P20.2, CTD-2165H16.3, SLC67A1, P2RX5-TAX1BP3, ZNF850, FAM74A4, KCNJ5, TRAPPC2, HAMP, ZNF526, EML1, SLC16A10, SOWAHC,
SNAPC1, VWC2, NLRP8, RP1-34L19.1, RPL7P9, DACT3, ZFP14, FGD5P1, XRRA1, PCDHGA8, GGT6, SUMO2P13, SLC25A42, DNAJC3, CATSPERB, RP11-453N18.1, PROM2, HNRNPH1, RPSAP63, CPM, SIM2, CFAP221, ZNF969P, TTC16, COQ10B,
ADAMTS7P4, ALDH8A1, PHACTR2, B3GALT1, MIDEAS, CABP4, SLC10A1, ETNK1, FAM91A1, FBXW10, HES2, NDUFAF5, ZNF773, PIAS2, AC011742.3, ZNF232, PCDHA5, RP11-226E21.4, MAP1LC3P, MPPED2, MT-CYB, SLC1A6, MTND4P30, DNAH7, TMEM41B
